Organism: Aspergillus nidulans FGSC A4
Source: Gene Ontology annotations
Aspect: biological process
Evidence codes: IMP mutant phenotype

Genes annotated directly (2):
- flbE (protein flbE): acts upstream of or within, IMP PMID:20817115
- ANIA_02059 (protein velC): acts upstream of or within, IMP PMID:24587098

Further genes annotated to more specific terms (6):
ANIA_01545, ANIA_00082, ANIA_05028, AN0641, ppoA, ANIA_06578

GO term: regulation of asexual sporulation resulting in formation of a cellular spore
Any process that modulates the frequency, rate or extent of the formation of a cellular spore derived from the products of mitosis.
Identifier: GO:0043943
Parent terms: is a regulation of asexual sporulation; is a regulation of sporulation resulting in formation of a cellular spore
Regulates: regulates asexual sporulation resulting in formation of a cellular spore
Child terms with annotated genes: negative regulation of asexual sporulation resulting in formation of a cellular spore (3); positive regulation of asexual sporulation resulting in formation of a cellular spore (3)
